GO term: saccharopine dehydrogenase (NAD+, L-glutamate-forming) activity
Species: Gallus gallus
Database: Gene Ontology annotations
Description: Catalysis of the reaction: L-saccharopine + H2O + NAD+ = L-glutamate + allysine + H+ + NADH.
Identifier: GO:0047131
Parent terms: is a saccharopine dehydrogenase activity
Aspect: molecular function
Evidence codes: IEA electronic annotation

Genes annotated directly (1):
- AASS (aminoadipate-semialdehyde synthase): enables, IEA
